DDI1 (Saccharomyces cerevisiae): relations recorded in curated interaction databases

DDI1 interacts with ATG12 (IntAct) [PMID 14690591]; CCR4 (BioGRID) [PMID 29158339]; DIS3 (IntAct) [PMID 16554755]; LRP1 (IntAct) [PMID 16554755]; MPP6 (IntAct/BioGRID) [PMID 16554755]; RPN1 (BioGRID) [PMID 15964793, 21627799, 22318722, 22815701]; RPS27A (BioGRID) [PMID 22815701].